succinate-CoA ligase activity
Drosophila melanogaster, Gene Ontology annotations

Catalysis of the reaction: succinate + CoA + nucleotide triphosphate = nucleotide diphosphate + phosphate + succinyl-CoA.

Identifier: GO:0004774
Parent terms: is a CoA-ligase activity
Child terms with annotated genes: succinate-CoA ligase (ADP-forming) activity (3); succinate-CoA ligase (GDP-forming) activity (4)
Aspect: molecular function
Evidence codes: IMP mutant phenotype

Genes annotated directly (3):
- Scsalpha1 (Succinyl-coenzyme A synthetase alpha subunit 1): enables, IMP (part of tricarboxylic acid cycle) PMID:28017724
- ScsbetaG (Succinyl-coenzyme A synthetase beta subunit, GDP-forming): contributes to, IMP (part of tricarboxylic acid cycle) PMID:28017724
- ScsbetaA (Succinyl-coenzyme A synthetase beta subunit, ADP-forming): contributes to, IMP (part of tricarboxylic acid cycle) PMID:28017724

Further genes annotated to more specific terms (1):
Scsalpha2
